Compound: dextroamphetamine
Species: Homo sapiens
Database: DSigDB
Evidence: approved drug, PubChem bioassay activity

Targets (6):
- TAAR1 (trace amine associated receptor 1): EC50 0.14 uM; EC50 0.6 uM; EC50 0.935 uM; EC50 0.99 uM
- MAOA (monoamine oxidase A): Ki 14.4 uM
- SLC6A2 (solute carrier family 6 member 2): EC50 0.0071 uM; IC50 0.63096 uM
- SLC6A3 (solute carrier family 6 member 3): EC50 0.0248 uM; IC50 0.2884 uM
- SLC18A2 (solute carrier family 18 member A2)
- SLC6A4 (solute carrier family 6 member 4): EC50 1.77 uM; IC50 16.5959 uM
